Organism: Homo sapiens
Source: Harmonizome dataset GO Biological Process Annotations 2015
Set type: biological process

Genes (3):
- CHRNB2 (cholinergic receptor nicotinic beta 2 subunit)
- POU4F3 (POU class 4 homeobox 3)
- SLITRK6 (SLIT and NTRK like family member 6)

Gene list: vestibulocochlear nerve development
The process whose specific outcome is the progression of the vestibulocochlear nerve over time, from its formation to the mature structure. This sensory nerve innervates the membranous labyrinth of the inner ear. The vestibular branch innervates the vestibular apparatus that senses head position changes relative to gravity. The auditory branch innervates the cochlear duct, which is connected to the three bony ossicles which transduce sound waves into fluid movement in the cochlea. (Gene Ontology, GO_0021562)
Link: http://amigo.geneontology.org/amigo/term/GO:0021562
